Gene set: regulation of ubiquitin protein ligase activity
Species: Homo sapiens
Database: Harmonizome dataset GO Biological Process Annotations 2025
Link: http://amigo.geneontology.org/amigo/term/GO:1904666
Set type: biological process
Association: gene-biological process associations from curated gene annotations
Measurement: association by literature curation

Genes (18):
RPL11 FBXO5 UBE2C CDC20 MAD2L1 MAD2L2 UBE2S PLK1 RPL5 CDKN2A PTEN SKP1 RPS7 FZR1 BTRC USP44 RPL23 ZNF367
